Organism: Mus musculus
Source: Alliance of Genome Resources disease annotations
Evidence codes: IEA electronic annotation

Associated genes (1):
- Mrps34 (mitochondrial ribosomal protein S34): implicated via orthology, IEA based on MRPS34 (Hsa)

Disease: combined oxidative phosphorylation deficiency 32
A combined oxidative phosphorylation deficiency characterized by onset in infancy of delayed psychomotor development and developmental regression that has material basis in homozygous or compound heterozygous mutation in the MRPS34 gene on chromosome 16p13.3.
Identifier: DOID:0111492
Synonyms: COXPD32; MRPS34-RELATED CONDITION
Parent terms: is a autosomal recessive disease; is a combined oxidative phosphorylation deficiency
